Organism: Homo sapiens
Source: Enrichr library Rare Diseases GeneRIF Gene Lists
Set type: genes associated with a disease
Resource: https://www.ncbi.nlm.nih.gov/gene/about-generif

Genes (21):
AHSP, BCL11A, CYP2E1, CYP3A4, EIF5A, EPO, HAMP, HBA1, HBA2, HBB, HBBP1, HBD, HBE1, HBG2, HBS1L, KLF1, MIR451A, MYB, SLC40A1, SPI1, UGT1A1

Gene list: Hemoglobin E disease
